Regulon: AT5G22890 binding targets
Species: Arabidopsis thaliana
Database: Plant Cistrome DAP-seq (O'Malley et al. 2016)
Family: C2H2
Product: C2H2 and C2HC zinc fingers superfamily protein
GEO sample: GSM1925235
Assay: DAP-seq on native, methylated leaf genomic DNA
Peaks: 346
Target rule: peak summit from 1,000 bp upstream to 200 bp downstream of the gene start

Genes with a peak near their start (77):
EDM2 CAB2 AT4G30310 AT3G50730 AT5G05250 KAT2 AT5G10970 AT5G02480 HIS1-3 AT3G45690 AT5G06990 BRK1 AT1G03687 AT2G23348 AT5G38200 AT5G22890 AT1G64590 CML30 HIK AT2G41380 AT3G14452 AT1G79520 AT5G61835 AT1G79529 IQD5
AT1G55530 AT5G26100 AT3G13990 AT1G68845 ERD1 MLO15 ACA1 PLIM2b AT3G14172 GDH2 CIPK23 QKY LST8-2 NAP7 AT1G18390 AT5G04500 AT5G10060 PYR1 AT3G10680 MIOX1 AT3G11580 PFA-DSP1 RMV1 VHA-A1 MAF1
ENA AT5G23690 AT5G49430 AT1G54950 AGD15 ADNT1 AGL52 CYP71B6 AT1G52070 WAVH1 AT5G51910 ATDAD1 AT5G12930 AT4G39675 POP2 AT1G17010 COR47 CBSX5 AT4G03292 AT2G08986 AT3G12685 PGIP1 AT4G09120 AT1G09130 CLE26
AT2G01023 CAX7
